Organism: Homo sapiens
Source: miEAA, miRWalk GO mature

microRNAs (68):
- hsa-miR-128-3p
- hsa-miR-503-5p
- hsa-miR-489-3p
- hsa-miR-106a-5p
- hsa-miR-10a-5p
- hsa-miR-1301-3p
- hsa-miR-330-3p
- hsa-miR-943
- hsa-miR-125b-5p
- hsa-let-7f-5p
- hsa-miR-130b-5p
- hsa-miR-138-5p
- hsa-miR-122-5p
- hsa-miR-200a-3p
- hsa-miR-223-3p
- hsa-miR-221-3p
- hsa-miR-23b-3p
- hsa-miR-378a-5p
- hsa-miR-205-5p
- hsa-miR-15a-5p
- hsa-miR-155-5p
- hsa-miR-92a-3p
- hsa-miR-29c-3p
- hsa-miR-183-5p
- hsa-miR-142-3p
- hsa-miR-99b-5p
- hsa-miR-21-5p
- hsa-miR-98-5p
- hsa-miR-124-3p
- hsa-miR-30c-5p
- hsa-miR-17-5p
- hsa-miR-484
- hsa-miR-149-3p
- hsa-miR-23a-3p
- hsa-miR-16-5p
- hsa-miR-181b-5p
- hsa-let-7a-5p
- hsa-miR-106b-5p
- hsa-miR-424-5p
- hsa-miR-362-3p
- hsa-miR-196a-5p
- hsa-miR-423-5p
- hsa-miR-193b-3p
- hsa-miR-331-3p
- hsa-miR-574-5p
- hsa-miR-126-3p
- hsa-miR-130b-3p
- hsa-miR-148b-3p
- hsa-miR-328-3p
- hsa-miR-215-5p
- hsa-miR-24-3p
- hsa-let-7d-5p
- hsa-miR-141-3p
- hsa-miR-181a-5p
- hsa-miR-20a-5p
- hsa-miR-93-5p
- hsa-miR-15b-5p
- hsa-miR-218-5p
- hsa-miR-34a-5p
- hsa-miR-182-5p
- hsa-let-7b-5p
- hsa-miR-132-3p
- hsa-miR-26b-5p
- hsa-miR-192-5p
- hsa-miR-615-3p
- hsa-miR-92b-3p
- hsa-miR-25-3p
- hsa-miR-320a-3p

microRNA set: GO0000077 dna damage checkpoint
